# mammary gland epithelial cell proliferation (GO:0033598)

Organism: Mus musculus
Source: miEAA, GO Annotations indirect mature

microRNAs (56):
- mmu-miR-467g
- mmu-miR-466a-3p
- mmu-miR-466f-3p
- mmu-miR-3473c
- mmu-miR-466g
- mmu-miR-615-5p
- mmu-miR-1897-5p
- mmu-miR-466e-3p
- mmu-miR-692
- mmu-miR-466m-5p
- mmu-miR-3057-3p
- mmu-miR-362-5p
- mmu-miR-329-3p
- mmu-miR-343
- mmu-miR-15a-5p
- mmu-miR-344d-3p
- mmu-miR-532-3p
- mmu-miR-195a-5p
- mmu-miR-466h-5p
- mmu-miR-362-3p
- mmu-miR-340-5p
- mmu-miR-466n-3p
- mmu-miR-344e-3p
- mmu-let-7b-5p
- mmu-miR-758-3p
- mmu-miR-188-3p
- mmu-miR-1912-3p
- mmu-miR-34a-5p
- mmu-miR-297b-3p
- mmu-miR-150-5p
- mmu-miR-5127
- mmu-miR-499-5p
- mmu-miR-181a-5p
- mmu-miR-466n-5p
- mmu-miR-1894-5p
- mmu-miR-669m-3p
- mmu-miR-208a-3p
- mmu-miR-129-5p
- mmu-miR-208b-3p
- mmu-miR-467f
- mmu-miR-669f-3p
- mmu-miR-378a-3p
- mmu-miR-16-5p
- mmu-miR-136-5p
- mmu-miR-302a-3p
- mmu-miR-146a-5p
- mmu-miR-23a-3p
- mmu-miR-466j
- mmu-miR-466d-3p
- mmu-miR-206-3p
- mmu-miR-466l-3p
- mmu-miR-410-3p
- mmu-miR-155-5p
- mmu-miR-122-5p
- mmu-miR-669m-5p
- mmu-miR-449a-5p
